TBA (M177.0)
Homo sapiens, Blood transcription modules (Li and others, 2014)

Genes (34):
ATG4C /// CTR9, ATP10D, BBS10, CCR2, COXFA4L3, CX3CR1, DUSP4, FAM135A, GIMAP1, GIMAP4, GIMAP6, GIMAP8, GLCE, HIC1, IL1RAP, KAT14, LOC100131067, NR4A3, NRIP3, PPARGC1B, PPP1R16B, RNF170, SLX4IP, STX1A, TNFRSF12A,
VKORC1L1, ZFP3, ZKSCAN7, ZMYM1, ZNF234, ZNF559, ZNF573, ZNF623, ZNF780A
